Organism: Mus musculus
Source: Gene Ontology annotations
Aspect: molecular function
Evidence codes: IEA electronic annotation; ISO sequence orthology

Genes annotated directly (3):
- Anxa1 (annexin A1): enables, ISO
- Hnrnpa1 (heterogeneous nuclear ribonucleoprotein A1): enables, ISO
- Recql (RecQ protein-like): enables, IEA

Further genes annotated to more specific terms (5):
Rad54l Smarca1 Smarcal1 Trp53 Zranb3

GO term: DNA/DNA annealing activity
An activity that facilitates the formation of a complementary double-stranded DNA molecule.
Identifier: GO:1990814
Synonyms: DNA reannealing activity
Parent terms: is a single-stranded DNA binding; is a catalytic activity, acting on DNA; is a annealing activity
Child terms with annotated genes: ATP-dependent DNA/DNA annealing activity (5)
